Organism: Caenorhabditis elegans
Source: WormEnrichr library GO Biological Process AutoRIF
Set type: genes linked to the term through PubMed papers that mention both

Genes (66):
- aak-2 (5'-AMP-activated protein kinase catalytic subunit alpha-2)
- acr-16 (Acetylcholine receptor subunit alpha-type acr-16)
- akt-1 (Serine/threonine-protein kinase akt-1)
- alkb-8 (Fe2OG dioxygenase domain-containing protein)
- arf-6 (ADP-ribosylation factor 6)
- atf-7 (Transcription factor atf-7)
- atfs-1 (Stress activated transcription factor atfs-1)
- catp-5 (Cation-transporting ATPase;Cation-transporting ATPase catp-5)
- catp-6 (Cation-transporting ATPase 13A3;Cation-transporting P-type ATPase N-terminal domain-containing protein;putative cation-transporting ATPase catp-6)
- catp-7 (Cation-transporting ATPase)
- ced-10 (Ras-related protein ced-10)
- ceh-23 (Homeobox protein ceh-23)
- cep-1 (Transcription factor cep-1)
- crtc-1 (CREB-regulated transcription coactivator 1 homolog)
- cye-1 (G1/S-specific cyclin-E)
- daf-16 (Forkhead box protein O)
- daf-4 (Cell surface receptor daf-4;Serine/threonine-protein kinase receptor;receptor protein serine/threonine kinase)
- daf-7 (Dauer larva development regulatory growth factor daf-7)
- dbl-1 (Protein dbl-1)
- dkf-1 (Serine/threonine-protein kinase dkf-1)
- egl-45 (Eukaryotic translation initiation factor 3 subunit A)
- elt-2 (Transcription factor elt-2)
- epg-2 (Ectopic P granules protein 2)
- epg-7 (Autophagy-related protein 11 C-terminal domain-containing protein)
- exc-7 (RRM domain-containing protein)
- fox-1 (Sex determination protein fox-1)
- fzo-1 (Transmembrane GTPase fzo-1)
- gbb-2 (Gamma-aminobutyric acid type B receptor subunit 2)
- glo-3 (Gut granule LOss)
- hlh-30 (Helix-loop-helix protein 30)
- hsf-1 (Heat shock transcription factor hsf-1)
- ifg-1 (MIF4G domain-containing protein)
- ina-1 (Integrin alpha ina-1)
- ins-18 (INSulin related)
- let-363 (Target of rapamycin homolog)
- lev-11 (Levamisole resistant protein 11;Tropomyosin;Tropomyosin isoforms a/b/d/f;Tropomyosin isoforms c/e)
- lgg-1 (Protein lgg-1)
- lin-12 (lin-12/Notch intracellular domain)
- lmp-1 (LAMP family protein lmp-1)
- mdt-28 (Coiled-coil domain-containing protein mdt-28)
- mec-8 (RRM domain-containing protein)
- mes-1 (Protein mes-1)
- mtl-1 (Metallothionein-1)
- ncr-1 (NPC intracellular cholesterol transporter 1 homolog 1)
- nrde-3 (Nuclear RNAi defective-3 protein)
- odr-8 (Ufm1-specific protease)
- osm-11 (Notch ligand osm-11)
- pcn-1 (Proliferating cell nuclear antigen)
- pdk-1 (3-phosphoinositide-dependent protein kinase 1)
- pdr-1 (E3 ubiquitin-protein ligase parkin;RBR-type E3 ubiquitin transferase;Ubiquitin-like domain-containing protein)
- pgl-1 (Guanyl-specific ribonuclease pgl-1)
- pgl-3 (Guanyl-specific ribonuclease pgl-3)
- pmk-1 (Mitogen-activated protein kinase pmk-1)
- rab-5 (small monomeric GTPase)
- sepa-1 (Protein sepa-1)
- sir-2.1 (NAD-dependent protein deacetylase sir-2.1)
- skn-1 (BZIP domain-containing protein;Protein skinhead-1)
- sma-6 (Serine/threonine-protein kinase receptor sma-6)
- snap-29 (Soluble NSF attachment protein 29)
- sqst-1 (ZZ-type domain-containing protein)
- tald-1 (Transaldolase)
- unc-40 (Netrin receptor unc-40)
- unc-6 (Netrin unc-6)
- vab-3 (Paired box protein 6 homolog)
- wago-4 (Argonaute protein wago-4)
- zmp-1 (Matrix metalloproteinase-A)

Set: regulation of intracellular pH (GO:0051453)
